# bis(5'-adenosyl)-pentaphosphatase activity

Organism: Macaca mulatta
Source: Gene Ontology annotations
Aspect: molecular function
Evidence codes: IEA electronic annotation

Catalysis of the reaction: P1-P6-bis(5'-adenosyl) pentaphosphate + H2O = AMP + adenosine 5'-tetraphosphate.

Genes annotated directly (1):
- ENPP3 (ectonucleotide pyrophosphatase/phosphodiesterase 3): enables, IEA

Identifier: GO:0034432
Synonyms: AP(5)A hydrolase activity; AP-5-A hydrolase activity; AP5A hydrolase activity; Ap5a pyrophosphohydrolase activity; diadenosine 5',5'''-P1,P6-pentaphosphate hydrolase activity
Parent terms: is a pyrophosphatase activity
